Phenotype: resistance to chemicals: increased (5-fluorouracil)
Species: Candida albicans SC5314
Database: Candida Genome Database phenotype annotations
Parent terms: is a resistance to chemicals: increased

Genes whose perturbation gives this phenotype (8):
- NOC4 (ribosome biosynthesis protein): null, heterozygous diploid, competitive growth PMID:17604452
- FCY21 (purine-cytosine permease): null, heterozygous diploid, competitive growth PMID:17604452
- FCY2 (Fcy2p): null, heterozygous diploid, competitive growth PMID:17604452
- NOP14 (snoRNA-binding rRNA-processing protein): null, heterozygous diploid, competitive growth PMID:17604452
- ENP2 (ribosome biosynthesis protein): null, heterozygous diploid, competitive growth PMID:17604452
- UTP5 (Utp5p): null, heterozygous diploid, competitive growth PMID:17604452
- FUR1 (uracil phosphoribosyltransferase): null, heterozygous diploid, competitive growth PMID:17604452; repressible, heterozygous diploid, classical genetics PMID:17604452
- RRP9 (Rrp9p): null, heterozygous diploid, competitive growth PMID:17604452
